Organism: Homo sapiens
Source: GTRD 20.06
Method: at least one ChIP-seq meta-cluster of the factor in the promoter, -1000 to +100 bp from the transcription start site

Bound genes (75):
ENSG00000256861 ATP6V0D1-DT LIG4 ENSG00000274322 OXNAD1 NMNAT1 EIF4E2 NFE2L1 URB2 HES1 ADCK1 ABHD17A WDR81 LARP4 COMMD4 CEP57L1 MRPL46 EXOC2 NFE2L1-DT TIGAR VPS50 NDOR1 PIK3IP1 KLHL18 MIA3
HSPBAP1 ANKRD40 FKBP1A CCND3 SNX19 DPH3 ATP6V0D1 SIRAL1 VTI1B CLCN7 KAT6A VPS33A SNORD48 PPIC IFRD2 MIR22HG LZIC DUSP3 GSTCD ABTB2 ATP6V0B TAF3 MTHFD1L LOC105371062 ARMC8
MAPKAP1 NDUFB1 G6PC3 TTC1 MRPS11 SLC49A4 SNHG32 GART PEPD SESN1 TSEN15 BCL7B INTS12 KIF9 CRY1 TAF5L ENSG00000283590 VARS1 KMT5B TIGD1 CPSF2 LTV1 TMEM203 KPNA2 RPUSD4

Factor: ZNF704 (zinc finger protein 704)
